# PNKD

Organism: Homo sapiens
Source: Enrichr library BioPlex 2017
Set type: proteins that physically interact with the named protein or belong to its complex
Resource: http://bioplex.hms.harvard.edu/

Genes (68):
TFIP11, IPO9, ARMCX3, GBF1, FHIP2A, TNPO2, MLXIP, CAMK1, RADIL, DICER1, KIF14, SETX, INIP, TSC2, IPO7, EIF3J, PEX19, ARL14EP, HOOK2, IPO8, STAG2, AP1B1, FBXO30, SAAL1, EIF4G3,
MIGA1, NCAPD2, EIF2B4, KIFBP, DCUN1D5, DYM, GON4L, CIP2A, DCAF11, ECD, TAF12, PBXIP1, CETN3, PPP4R3B, HAUS7, ATRIP, ARL2BP, TBC1D15, RANBP6, XPO4, EXOC7, PPP6R1, GEMIN2, STAG1, GOLPH3L,
INTS3, NUP85, RRP1, ASAH1, PPARGC1B, EXOC5, GOLPH3, LSS, DIAPH3, NUP98, HEATR3, GMNN, ARFGEF3, IPO11, TARBP2, PPFIBP1, VPS8, PRMT9
